Gene list: ETNK1
Species: Homo sapiens
Database: Harmonizome dataset Pathway Commons Protein-Protein Interactions
Description: ethanolamine kinase 1. This gene encodes an ethanolamine kinase, which functions in the first committed step of the phosphatidylethanolamine synthesis pathway. This cytosolic enzyme is specific for ethanolamine and exhibits negligible kinase activity on choline. Alternative splicing results in multiple transcript variants encoding distinct isoforms. [provided by RefSeq, Jul 2008] (NCBI Entrez Gene Database, 55500)
Link: http://www.ncbi.nlm.nih.gov/gene/55500
Set type: interacting protein
Association: protein-protein associations from low-throughput or high-throughput protein-protein interaction data
Measurement: association by data aggregation

Genes (1):
UBC
